Set: GOCC_MONOATOMIC_ION_CHANNEL_COMPLEX
Species: Mus musculus
Database: MSigDB 2026.2.Mm, GO cellular component
Description: monoatomic ion channel complex
Exact source: GO:0034702

Members (289):
Abcb8, Abcc8, Abcc9, Abhd12, Abhd6, Akap6, Akap9, Amigo1, Ano6, Atg5lrt, Atp5f1a, Atp5f1b, Atp5f1c, Atp5f1d, Atp5f1e, Atp5mc1, Atp5mc2, Atp5mc3, Atp5me, Atp5mf, Atp5mg, Atp5mj, Atp5mk, Atp5pb, Atp5pd,
Atp5pf, Atp5po, Best1, Best2, C2cd6, Cachd1, Cacna1a, Cacna1b, Cacna1c, Cacna1d, Cacna1e, Cacna1f, Cacna1g, Cacna1h, Cacna1i, Cacna1s, Cacna2d1, Cacna2d2, Cacna2d3, Cacna2d4, Cacnb1, Cacnb2, Cacnb3, Cacnb4, Cacng1,
Cacng2, Cacng3, Cacng4, Cacng5, Cacng6, Cacng7, Cacng8, Calm1, Calm2, Calm3, Catsper1, Catsper2, Catsper3, Catsper4, Catsperb, Catsperd, Catspere1, Catspere2, Catsperg1, Catsperg2, Catsperz, Ccdc51, Chrna1, Chrna10, Chrna2,
Chrna3, Chrna4, Chrna5, Chrna6, Chrna7, Chrna9, Chrnb1, Chrnb2, Chrnb3, Chrnb4, Chrnd, Chrne, Chrng, Clcn7, Cnga1, Cnga2, Cnga3, Cnga4, Cngb1, Cngb3, Cnih2, Cnih3, Cntnap2, Cpt1c, Cttn,
Dlg2, Dlg3, Dlg4, Dpp10, Dpp6, Efcab9, Eps8, Fkbp1a, Fkbp1b, Gabra4, Gabrb3, Gabrg2, Glra1, Glra3, Glrb, Gria1, Gria2, Gria3, Gria4, Grid1, Grid2, Grik1, Grik2, Grik3, Grik4,
Grik5, Grin1, Grin2a, Grin2b, Grin2c, Grin2d, Grin3a, Grin3b, Hcn1, Hcn2, Hcn3, Hcn4, Hspa2, Htr3a, Htr3b, Kcna1, Kcna10, Kcna2, Kcna3, Kcna4, Kcna5, Kcna6, Kcna7, Kcnab1, Kcnab2,
Kcnab3, Kcnb1, Kcnb2, Kcnc1, Kcnc2, Kcnc3, Kcnc4, Kcnd1, Kcnd2, Kcnd3, Kcne1, Kcne2, Kcne3, Kcne4, Kcne5, Kcnf1, Kcng1, Kcng2, Kcng3, Kcng4, Kcnh1, Kcnh2, Kcnh5, Kcnip1, Kcnip2,
Kcnip3, Kcnip4, Kcnj11, Kcnj13, Kcnj2, Kcnj3, Kcnj5, Kcnj6, Kcnj8, Kcnj9, Kcnk1, Kcnk2, Kcnk4, Kcnma1, Kcnmb1, Kcnmb2, Kcnmb3, Kcnmb4, Kcnq1, Kcnq2, Kcnq3, Kcnq4, Kcnq5, Kcns1, Kcns2,
Kcns3, Kcnv1, Kcnv2, Lrrc26, Lrrc38, Lrrc52, Lrrc55, Lrrc8a, Lrrc8b, Lrrc8c, Lrrc8d, Lrrc8e, Lrrtm4, Mcu, Mcub, Micu1, Micu2, Micu3, mt-Atp6, mt-Atp8, Nalcn, Nalf1, Nrn1, Olfm1, Olfm2,
Olfm3, Ostm1, Pde4b, Pde4d, Pex5l, Pkd1, Pkd1l1, Pkd1l3, Pkd2, Pkd2l1, Porcn, Ptk2b, Ptpa, Ryr1, Ryr2, Ryr3, Sacm1l, Scn10a, Scn11a, Scn1a, Scn1b, Scn2a, Scn2b, Scn3a, Scn3b,
Scn4a, Scn4b, Scn5a, Scn7a, Scn8a, Scn9a, Scnn1a, Scnn1b, Scnn1g, Sestd1, Shisa6, Shisa8, Shisa9, Slc5a3, Slco6c1, Smdt1, Snap25, Stac3, Stx1a, Stxbp5, Sumo1, Tmem249, Tmem262, Trdn, Trpc1,
Trpc2, Trpc3, Trpc4, Trpc5, Trpc6, Trpc7, Trpm4, Trpv5, Trpv6, Unc79, Unc80, Vamp2, Vwc2, Vwc2l
